microRNA set: Lfng
Species: Mus musculus
Database: miEAA, miRTarBase mature

microRNAs (8):
mmu-miR-9-5p, mmu-miR-6951-3p, mmu-miR-324-3p, mmu-let-7b-5p, mmu-miR-149-5p, mmu-miR-129b-5p, mmu-miR-129-5p, mmu-miR-7116-3p
